Gene set: cklfsf18
Species: Homo sapiens
Database: Harmonizome dataset GeneRIF Biological Term Annotations
Set type: biological term
Association: gene-biological term associations from literature-supported statements describing functions of genes
Measurement: association by literature curation

Genes (8):
CMTM7, CMTM5, CMTM8, CMTM2, CMTM1, CMTM6, CMTM3, CMTM4
